OBSCN (obscurin, cytoskeletal calmodulin and titin-interacting RhoGEF)
Homo sapiens, KEA3, prePPI library

Content: binding partners predicted by PrePPI

Interacting proteins (419):
SGSM3, GRK4, PHETA1, PLEKHG1, RASL10A, NGFR, MAP4K1, ARHGAP27, ACTN3, CAMKK2, LMOD3, RHOC, TIAM1, AKAP13, MPG, SFN, SHH, PCNA, MYLK3, DCLK3, LPAR2, TBC1D29P, ARHGEF28, ASAP1, HUNK,
FAS, RGL3, PLEKHG2, RASA1, RASL10B, MAP4K2, MAPK8IP3, VDR, RHOT2, YWHAB, TRIO, RAC3, MYO3A, RHOQ, TNNI3K, MAPKAPK3, MAST4, GUCY2D, WT1, ARHGEF18, CRH, CPLANE2, TICAM1, YWHAZ, GRB2,
RIPK3, YWHAQ, NCK2, GSG1L, BAD, RAPGEF1, GRAP, ARHGEF4, SSTR3, SLIT2, ECT2, FGD4, ARHGEF19, ARHGEF15, C11orf42, MYO3B, FOXO1, MAST1, ARHGEF38, DAPK3, ABR, CD5, CASP3, STAC2, SGK2,
SHANK3, ARHGAP31, PLCG2, VRK3, VPS18, RND2, ULK1, DCC, PHLDA3, WNK2, FARP2, NEK4, EPHA1, RHOA, ESR2, PRKACA, ARHGEF11, TNF, PLEKHG4B, DLGAP2, ARAP3, TNFRSF10B, CRKL, TLX2, DAPK2,
PRKCE, CDK5R1, ADORA1, ULK3, LTK, MYOD1, SCRIB, MAP3K11, ARHGEF26, RYR2, SOS2, ARHGEF5, TEX14, SQSTM1, YWHAG, HIPK4, PPFIA4, BCAR1, TIAM2, CCL24, GPR55, BCR, RASL12, RPS6KB2, TMEM102,
LCK, ACAP3, ARHGAP4, ASAP2, CASP8, DOCK1, PTK7, PAFAH1B1, ARHGEF7, MAP3K5, RHOF, AGAP2, CDCA5, SRMS, NISCH, SIK3, SPATA13, SH3TC1, AMHR2, CDK10, MAPK4, MCF2, TNFRSF25, FASLG, GRK1,
MAPK13, MAPKAPK2, MATK, PREX1, HNRNPD, LALBA, FGD3, AGAP3, IRS2, DYRK1B, DCLK2, MOV10, IHH, FCHSD1, MYOM3, CCND1, SIK1, NOXA1, SOS1, TRIB1, MAP3K21, KSR2, CTTN, SH2B2, BORCS6,
PKN3, CASKIN1, RAC1, TP53, PPP1R13B, RHOD, DEDD2, CAMKK1, PDGFA, ITGB3BP, CCNA2, PRKCA, IFT27, RAPGEF3, CAMK2B, MAST2, MYO7B, BTBD8, DBNL, LMTK1, CDK5R2, IQSEC3, ANK1, MAPK8IP1, ARHGEF2,
CDK2, TP73, MARK4, CAV3, CNKSR1, MAP3K10, HCK, RPA1, RND3, FGD5, CIT, KRAS, RB1, TTBK1, PSKH2, MCF2L2, DAPK1, PLEKHG3, MAP3K12, DNAJB5, TSSK6, TSSK2, NCKIPSD, RUSC1, ACAP1,
SYDE1, ANK2, FEM1B, GSK3B, CDKL2, ARHGEF16, SH3YL1, APOA1, DGKZ, RAB3A, VAV1, TSSK3, DLC1, ARAP1, PLEKHG5, NIM1K, NOXO1, MYH2, DNMBP, RTN4RL1, NGEF, PLG, RPS6KA5, FGD2, RAB37,
PNCK, RTN4RL2, CAMK2A, BRSK1, ACVR1B, GSK3A, SRC, VAV3, PREX2, PLEKHG4, PRKG2, PRKCQ, MAPK9, ABI3, BTK, IQSEC2, CASP2, CAMK4, MAPK12, PLEKHG6, RHOBTB2, SIAH2, MAP3K9, RTKN, SH3GLB2,
STK17A, NXF1, NEK3, ROCK2, SH2D3A, ERN1, PSKH1, DLGAP4, ARHGAP33, NTRK1, RAB6C, SBK1, PHKG1, CMA1, NHSL3, PDCD6, ROCK1, RASGRF1, DOK3, MYC, RHOG, MAPK11, CFLAR, ARHGEF17, LIMK1,
PAK2, BRCA1, DPF2, MYLK2, GIT1, PLEKHG7, RASD2, TRAF6, NOX5, EPHB6, PRKAR2B, SH3RF3, BACE2, GNB1, RIPK1, BAIAP2L2, KNDC1, KSR1, PRKACG, PAK1, PPFIA3, ITSN1, SPN, ARHGEF6, RHOB,
RAB26, HSF2, WNK4, PTK2B, CD3E, IGF1, ARHGEF9, INPPL1, MAPK3, TNK2, YWHAE, RASSF1, PTPN23, EGFR, SNRK, MARK2, RRAS2, FASTK, MCF2L, RALGDS, CASP10, CCNP, ITSN2, RXFP2, MNMIP1,
ARHGEF37, CCL26, SIK2, MAPK15, NEK9, FARP1, MTOR, TSSK1B, ACAP2, GUCY2F, ADRA1A, AGAP1, PRKCG, PRKAR2A, MAP2K2, VAV2, NEK8, ARHGEF1, IKBKE, MAPK1, KCTD6, PDGFB, GMIP, ARHGEF39, CAMK2D,
CDC42BPG, ARHGEF25, RIN2, PRKAR1B, BRSK2, STAC3, STMN3, ARHGEF10, SH3RF1, MAPK8IP2, FGD1, TESK1, HIPK2, ABRA, STK32C, MAP3K2, RHOU, GRK7, MAPK8, NYAP1, ARHGEF10L, KALRN, SHC3, RASD1, SHC2,
DAXX, REM1, ARHGEF12, CBARP, TTN, ERN2, PLK5, PRKD2, CAMK2G, HRAS, RAB29, MAP3K4, ARHGEF40, GRAP2, SPEG, DMPK, MAP2K1, RPS6KA4, SH2D3C
